Organism: Danio rerio
Source: ZFIN single-gene phenotypes, by affected structure or process
Aspect: zebrafish anatomy

Genes whose perturbation gives this phenotype (3):
- runx1 (RUNX family transcription factor 1): (decreased amount) runx1<hg1/hg1> ZDB-PUB-161025-44
- myb (MYB proto-oncogene, transcription factor): (decreased amount) myb<hkz3/hkz3> ZDB-PUB-160610-16
- gfi1aa (growth factor independent 1A transcription repressor a): (cell division increased frequency) gfi1aa<szy5/szy5>; i114Tg/i114Tg ZDB-PUB-210811-9; (increased amount) gfi1aa<szy5/szy5>; i114Tg/i114Tg ZDB-PUB-210811-9

Phenotype: neutrophil progenitor cell
A progenitor cell of the neutrophil lineage.
Identifier: ZFA:0009352
Parent terms: is a myeloid lineage restricted progenitor cell
